protein activity: decreased rate
Saccharomyces cerevisiae S288C, Saccharomyces Genome Database phenotype annotations

The enzymatic or other activity of a protein.

Genes whose perturbation gives this phenotype (1):
- FUN12 (translation initiation factor eIF5B): unspecified, classical genetics, 23-fold reduction in rate of GTP hydrolysis (1.34 pmol/min) PMID:31900355; unspecified, classical genetics, reduction of approximately half in the initial rate of GTP hydrolysis (16.7 pmol/min) PMID:31900355
